# adult-onset type II citrullinemia

Organism: Mus musculus
Source: Alliance of Genome Resources disease annotations
Evidence codes: IEA electronic annotation

A citrullinemia characterized by the sudden onset of various neuropsychologic symptoms such as disorientation, abnormal behavior, convulsions, and coma due to hyperammonemia that has material basis in homozygous or compound heterozygous mutation in the SLC25A13 gene on chromosome 7q21.

Associated genes (1):
- Slc25a13 (solute carrier family 25 (mitochondrial carrier, adenine nucleotide translocator), member 13): implicated via orthology, IEA based on SLC25A13 (Hsa)

Identifier: DOID:0070342
Synonyms: AACD; Adult-Onset Citrullinemia Type 2; CDAA; citrin deficiency, adolescent- or adult-onset; CTLN2; Late-Onset Citrullinemia
Parent terms: is a Citrullinemia Type 2
